# PAM complex, Tim23 associated import motor

Organism: Macaca mulatta
Source: Gene Ontology annotations
Aspect: cellular component
Evidence codes: IBA biological aspect of ancestor; IEA electronic annotation

Protein complex located on the matrix side of the mitochondrial inner membrane and associated with the TIM23 mitochondrial import inner membrane translocase complex (GO:0005744); ATPase motor activity to drive import of proteins into the mitochondrial matrix.

Genes annotated directly (1):
- CORO7 (coronin 7): part of, IEA

Genes annotated directly: part of, IBA (5):
- DNAJC15 (DnaJ heat shock protein family (Hsp40) member C15)
- GRPEL2 (GrpE like 2, mitochondrial)
- TIMM44 (translocase of inner mitochondrial membrane 44)
- GRPEL1 (GrpE like 1, mitochondrial)
- DNAJC19 (DnaJ heat shock protein family (Hsp40) member C19)

Identifier: GO:0001405
Synonyms: mitochondrial import motor; PAM complex; pre-sequence translocase-associated import motor; presequence translocase-associated import motor
Parent terms: is a inner mitochondrial membrane protein complex; part of TIM23 mitochondrial import inner membrane translocase complex; part of mitochondrial matrix
